microRNA set: TUG1
Species: Homo sapiens
Database: miEAA, miRTarBase mature

microRNAs (4):
hsa-miR-144-3p, hsa-miR-145-5p, hsa-miR-335-5p, hsa-miR-9-3p
